Organism: Aspergillus nidulans FGSC A4
Source: Gene Ontology annotations
Aspect: cellular component
Evidence codes: IBA biological aspect of ancestor

Genes annotated directly (2):
- ANIA_01767 (uncharacterized protein): part of, IBA
- ANIA_04305 (putative flavoprotein): part of, IBA

GO term: phosphopantothenoylcysteine decarboxylase complex
A protein complex that catalyzes decarboxylation of 4'-phosphopantothenoylcysteine to yield 4'-phosphopantetheine; this is the third step in the biosynthesis of Coenzyme A. The complex is homotrimeric in many eukaryotes, but is a heterotrimer in Saccharomyces.
Identifier: GO:0071513
Parent terms: is a catalytic complex; part of cytoplasm
